Organism: Homo sapiens
Source: Probes & Drugs

Targets (47):
- NTS (neurotensin): biochemical pActivity 6.0
- ADRA1A (adrenoceptor alpha 1A): antagonist; biochemical pActivity 7.15
- GABRA1 (gamma-aminobutyric acid type A receptor subunit alpha1): biochemical pActivity 6.0
- CHRM4 (cholinergic receptor muscarinic 4): biochemical pActivity 7.74
- ADRB2 (adrenoceptor beta 2): biochemical pActivity 5.3
- TBXA2R (thromboxane A2 receptor): biochemical pActivity 6.0
- ADRA2B (adrenoceptor alpha 2B): biochemical pActivity 6.92
- SLC6A4 (solute carrier family 6 member 4): biochemical pActivity 6.0
- ADRA2A (adrenoceptor alpha 2A): biochemical pActivity 6.52
- TAC1 (tachykinin precursor 1): biochemical pActivity 6.0
- CHRM2 (cholinergic receptor muscarinic 2): biochemical pActivity 7.02
- HTR2A (5-hydroxytryptamine receptor 2A): antagonist; biochemical pActivity 8.75
- DRD1 (dopamine receptor D1): biochemical pActivity 7.46
- HTR1D (5-hydroxytryptamine receptor 1D): agonist; biochemical pActivity 6.2
- SIGMAR1 (sigma receptor chaperone 1): biochemical pActivity 5.3
- CACNA1C (calcium voltage-gated channel subunit alpha1 C): biochemical pActivity 5.3
- HTR6 (5-hydroxytryptamine receptor 6): inverse agonist; biochemical pActivity 8.0
- SLC6A3 (solute carrier family 6 member 3): biochemical pActivity 6.0
- OPRD1 (opioid receptor delta 1): biochemical pActivity 6.0
- DRD3 (dopamine receptor D3): biochemical pActivity 7.31
- CHRM3 (cholinergic receptor muscarinic 3): biochemical pActivity 6.98
- OPRM1 (opioid receptor mu 1): biochemical pActivity 6.0
- HTR2C (5-hydroxytryptamine receptor 2C): inverse agonist; biochemical pActivity 8.25
- CHRM5 (cholinergic receptor muscarinic 5): biochemical pActivity 7.77
- HTR1A (5-hydroxytryptamine receptor 1A): agonist; biochemical pActivity 5.7
- HTR1F (5-hydroxytryptamine receptor 1F): agonist; biochemical pActivity 6.5
- DRD4 (dopamine receptor D4): biochemical pActivity 7.55
- DRD5 (dopamine receptor D5): biochemical pActivity 7.13
- CCK (cholecystokinin): biochemical pActivity 6.0
- DAO (D-amino acid oxidase): biochemical pActivity 5.48
- CYSLTR1 (cysteinyl leukotriene receptor 1): biochemical pActivity 6.0
- HTR1E (5-hydroxytryptamine receptor 1E): agonist; biochemical pActivity 5.7
- ADRB1 (adrenoceptor beta 1): biochemical pActivity 5.3
- HTR1B (5-hydroxytryptamine receptor 1B): agonist; biochemical pActivity 6.3
- CHRM1 (cholinergic receptor muscarinic 1): biochemical pActivity 8.6
- ADRA2C (adrenoceptor alpha 2C): biochemical pActivity 7.11
- ARRB1 (arrestin beta 1): biochemical pActivity 6.0
- HTR2B (5-hydroxytryptamine receptor 2B): biochemical pActivity 7.92
- HTR7 (5-hydroxytryptamine receptor 7): antagonist; biochemical pActivity 6.5
- HRH1 (histamine receptor H1): antagonist; biochemical pActivity 8.95
- SCN10A (sodium voltage-gated channel alpha subunit 10): biochemical pActivity 5.3
- OPRK1 (opioid receptor kappa 1): biochemical pActivity 6.0
- HTR3A (5-hydroxytryptamine receptor 3A): biochemical pActivity 7.08
- DRD2 (dopamine receptor D2): antagonist; biochemical pActivity 8.68
- ADRA1D (adrenoceptor alpha 1D): antagonist; biochemical pActivity 6.4
- CCKBR (cholecystokinin B receptor): biochemical pActivity 6.0
- KCNH2 (potassium voltage-gated channel subfamily H member 2): biochemical pActivity 5.22

Compound: OLANZAPINE
